Organism: Arabidopsis thaliana
Source: AGRIS AtRegNet (part 2 of 2)

DAP-seq targets, PMID 27203113, continued:
NdhO, AGO4, ABCE1, AT5G52130, AT1G66180, AT3G26140, AT3G20360, LPPgamma, AT2G16860, AT4G26310, ZIF1, AT1G13640, TPR2, AT5G05600, AT4G29120, AT5G35375, CSLB02, SAUR21, ARA1, AT3G11640, VPS22, AT3G24518, GATA10, CPN60A, AT1G11090,
NF-YC9, AT1G25422, HSP90.1, AT1G76610, PRR3, ASL9, AT1G13750, AT5G28730, AT3G16280, ABCC4, ERF9, ACR1, AT1G06148, CIPK16, AT3G63020, SOFL2, AT1G27921, AT5G63130, TAS3, AT1G12660, AT3G44610, PBCP, PABN1, AT4G23500, AT1G22330,
SWEET1, AT3G14910, AT2G30820, BMY2, ATS, DREB2A, AT5G15110, SPPA, GT72B1, TRFL3, AT4G15061, NEK6, EC1.1, emb2411, JAL34, AT4G14060, AT3G21755, AT1G38149, hemb2, YUC3, AT3G61820, AT5G53750, AT1G49405, AT3G26370, CML23,
PDIL2-2, AT4G31170, KUP6, AT1G11210, ABCI19, HEXO3, AT2G09800, AGL46, AT1G61890, ERF5, CYP709B2, ABCG1, HINT4, XYL1, AGP20, AT1G02070, FPS2, BAM6, LYK4, AT1G04030, AT5G28060, LFY, MYB116, AT4G26255, ELI3-2,
AT2G32870, AT3G49140, GolS1, AT5G66050, AT2G39865, AT3G25715, PCME, RBP45A, AT1G62770, AT2G17295, IBR10, AT2G24690, WRKY13, AT1G49840, AT3G06750, FLA16, AT5G47455, AT5G47360, XXT3, AT2G07811, AT4G20760, AT3G24230, AT1G01800, ICR1, GATA19,
MYB108, GDI2, AT3G50685, AT5G22700, AT4G22000, ATM, AT2G14835, BAM7, AT2G10450, LBD31, AMSH1, cPT5, PMT5, CIPK22, AT1G14960, AT1G70640, CYP706A4, ABCB28, AT5G43150, AT3G59765, ZFP8, PYL4, AT2G36970, LBD37, AT1G63850,
SOM, HRD, AT5G18340, AT5G01200, AT5G24318, MGL, PK3, ABCF2, UK/UPRT1, BIG, AT5G42500, NAC076, AT3G06310, AT4G30750, LHT7, AT1G29060, XRCC2, TTL1, AT1G56120, AT5G60010, AT5G02870, AT4G12050, AT5G27970, AT1G26976, AT1G56242,
ABCG38, ERF15, THE1, AT2G23100, AT3G46080, AT3G19430, AT4G28030, GAMMA-VPE, KAT5, AT2G16840, AT4G31510, HXK3, AT3G26510, AT5G26775, AtVEX1, AT1G30280, AT2G25380, AT1G80630, AT3G02840, AT3G20975, AT1G27990, AT4G05500, UBC6, AT3G56880, IAA6,
AT3G24510, AT4G24630, AT2G37980, AT1G64380, ATRER1C1, CLE27, ERF38, GH9B16, SIEL, arpc2b, WAT1, ddf2, AT5G66790, NAP57, AT4G27220, BGLU4, TBL42, DSK2, AT5G61997, AT4G33150, AT2G34540, AT3G12440, AT1G05785, AT5G24810, DAW1,
BR6OX2, AT4G36052, AT2G22790, SIM, AT2G45720, AT3G12370, AT4G13470, AT1G02110, AT1G16770, AT2G10540, AT3G03080, EDR2, AT3G43740, AT5G40316, AT1G05835, AT4G04426, AT1G22750, CCR3, TCP-1, DRT100, AT5G51880, AT5G11090, INDH, AT1G79915, AT2G05770,
AT5G60430, CRA1, CAM3, AT2G47550, NAC3, AT3G33005, GATA15, AT1G72800, AT5G63180, EMF1, AT1G11920, AT2G07000, AT2G47560, UGT73B5, RAN3, MC9, NPC1, ASPGB1, CAX2, AT1G67760, CRK8, AT5G41580, AT3G62070, AT2G05920, AT2G44304,
AT1G23000, AT5G22210, HMA5, ATZW10, AT4G37480, THI1, AT1G51540, AGL26, AT5G01050, MLP329, AT5G13200, AT3G49820, AT3G05640, AT4G23680, AT5G53590, AT1G63950, AT2G33690, AT2G47330, NTL8, ZIP2, AT1G67900, AT3G15357, AT3G59415, AILP1, MIR397a,
AT2G35910, STM, AT2G01010, AT2G05800, AT3G01520, CYP86A4, AT5G18740, AT1G33360, BAM4, FUS5, AT1G26200, AT1G63295, AT3G51120, AT5G64910, AT4G05150, LBA1, AT2G28720, PIRL6, AT3G17100, GXM2, AT3G26130, CB5-C, AT1G06170, AT5G42570, AT4G17975,
AT5G14390, AT1G80020, AT5G54710, AT5G59230, AT3G22440, AT1G54240, EXPB1, NF-YB7, AT4G03150, AT5G64100, AT3G04525, LAC3, DELTA-TIP, AT5G04310, AT2G36470, AT3G30456, AT4G39985, UBC9, MUG6, BXL3, WR3, HSD5, TAF14, AMT1;4, AT3G43050,
AT2G20250, AT3G54760, AT5G38820, AT4G06658, AT1G49850, NTT, AT5G63300, AT4G14500, CBF4, AT3G54190, AT5G13090, PPa2, GSTU9, SK32, AT3G11580, ABCI21, AT1G26090, CPFTSY, LOX5, AT4G21903, AT4G00780, KRP6, ACLB-2, AT1G10020, AT5G12050,
TET14, AT4G09170, AT4G06700, PIN5, AT3G30380, HAI2, AT2G44280, AT2G32905, CYCT1;1, AT3G52130, CPL3, AT1G04680, RIP4, IAA28, AT3G27330, AT1G56145, TDT, AT3G51020, AT5G11930, EXGT-A3, CES, LAC8, AT2G38380, MEE48, AT5G14720,
AT3G22250, U2.7, AT5G38270, AT2G36950, AT5G18450, AT1G66210, AT2G41020, PIP, AT1G76250, AT2G14605, CXE16, IBM1, CCC1, AGC1.5, AIRP2, AT1G77200, AT1G15240, AT5G27500, AT1G06900, MYB72, AT4G05497, AT5G14730, AT3G01350, PID, AT5G46560,
PAP13, AT5G19880, AT4G22560, AT1G48750, AT3G06520, CYP710A2, AT4G14620, AT1G13370, AT4G21010, AT5G49990, AT5G26114, CYP96A12, AT1G05061, SEC5B, AT4G11810, SmD3, AT2G10260, HB28, ZW9, AT5G45200, AT2G33490, APK2B, AT2G23200, BGAL8, ARF6,
UBP19, AT2G21040, BXL2, GolS5, AT3G13500, RALFL19, AT1G62790, AT5G39490, GATA2, HTH, AT3G18940, ALMT1, scpl42, WRKY55, HCF173, AT1G70630, TPPD, AT1G70720, LACS3, AT1G22600, AT5G29020, PHT4;2, AT3G45220, AT1G76000, AT2G36916,
AT2G01410, AT1G42200, UBC32, AT3G47830, AT4G00893, AT4G38401, AT5G28200, CCR4, EBP, RTFL17, AT5G55893, EDA9, AOX1A, AT3G56610, AT3G60490, AT4G36010, EXPA16, AT5G49050, AT3G07250, TPS21, Hsp70-2, AT5G03400, DMR6, AT4G13490, CCP2,
PFK3, AT2G04220, TBL37, AT1G61760, AT2G14430, RHD4, AT2G07806, AT2G36220, MEE34, AT5G27947, AT4G00005, AT5G09225, AT2G15630, PHYLLO, AT5G22180, UMAMIT20, AT1G15825, SEC, AT3G48745, AT5G44400, AT3G30733, AT1G18265, MYB105, AT3G29156, AT5G02580,
CHX9, MYB65, AT3G14880, AT2G23690, CNI1, PP2-A1, AT4G33420, AT5G38790, AT1G69570, AT4G28830, ABCB21, AT5G58620, AT4G14622, AT5G21130, AT1G50450, AT4G24600, NIP2, AT2G16540, RTFL18, CYP81D1, AT5G52390, AT5G25550, GC5, AT3G27540, AT3G29075,
AT5G04960, TNO1, AT5G05550, AT1G49200, ATL5, RBOHD, BRU6, RTL3, AAE16, CYCP1;1, AFH14, HMT3, AT5G49100, CYP86A7, PHOS32, MIRO1, TRE1, RPL27, OFP12, AT5G43870, AT5G48900, AT4G17310, ERF4, AT1G16170, AT3G18950,
BHLH32, PHT1;9, AT1G23710, DPA4, AT5G60050, AT2G27460, HB25, AT2G43870, AT3G14060, GolS6, GDU2, AT4G38070, AT1G03700, GSTU7, AT5G48140, LHCB2.3, AT2G41790, AT4G29520, CYP706A7, HSA32, AT5G45180, AT1G30475, AT1G35370, LCR10, RAB1A,
AT1G55440, AT5G19120, AT5G03310, MLO8, STP1, AT5G11990, AT5G62760, AT5G11940, AT3G03360, AT4G21240, AT2G47440, AT3G45840, AT4G11790, AT3G61690, PS1, GATL10, AT3G56600, MIR172b, URH1, TK1a, AT2G43800, CYP78A10, SBE2.1, AT5G14370, AT1G75710,
FIM1, AT3G02710, AT1G12340, STP9, AT5G49430, CRU3, AT3G07760, ZAT6, CNGC3, AT2G17000, AT1G48400, ILR2, ARAD2, MKK5, PUP10, AT4G35170, PIF7, AT1G21140, TCP10, NF-YB5, AT1G65483, AT5G17730, DMP7, AT2G16220, JAL33,
AT4G18596, AT3G59580, AT3G12970, UCH1, AT1G02681, Cand7, AT1G50020, TPK4, GSA2, LHT2, ROS3, AT3G01850, LHY, WRKY28, XTH30, AT1G61970, AT1G50650, ABCG26, AT1G11220, AT1G31030, MYB74, ABIL1, AT1G68180, AT3G41979, AHL1,
AACT1, AT3G56080, FEZ, AT5G53440, AT4G36560, AT3G50651, AT1G80580, LCR54, GNC, GA3OX2, APRR2, KCO1, AT5G28520, AT4G17620, AT5G53940, KEA1, AT3G22700, AT3G21980, CRY3, AT5G39350, NAF1, RLT2, AT4G14403, PDV2, AT2G33855,
AT2G35615, AT1G52820, AT4G17280, FTM1, AT1G53010, AT5G17760, AT1G69610, AT3G43250, AT3G52520, AT1G69910, AT1G07100, CYP96A15, E13L3, MTM2, ARF14, CYP71A16, RAPTOR2, CPN20, AT5G03370, AT2G24420, AT5G41890, SPY, AT4G39720, AT3G14170, SGB1,
AT5G62820, AT1G23440, AT1G26450, AT4G39420, AT3G30170, GH3.3, AT2G16310, AT3G20690, SPL4, CAF1a, AT1G30515, UPL6, AT3G28155, WOX13, SCRL15, AT3G26265, AT1G56060, AT3G04640, CIPK15, BLH2, AT1G23052, AT4G24160, AT2G21725, AT4G38340, AT4G16380,
AT1G68380, ZIP6, AT4G31020, AT2G38510, AT5G40470, AT4G08250, AT3G27400, AT5G45950, HMGS, NAC004, AT4G16550, AT5G57040, ROPGEF6, AT3G21810, AT3G61010, AT1G02810, AT3G20898, AT1G01710, AT3G23900, AT5G10320, AT2G19410, RIBA2, RIPK, AT1G01225, AT4G00500,
AT5G17590, NERD, AT1G75730, AT3G10912, AT3G32383, AT5G37440, AT5G43540, AT1G17495, TADA, AT2G43090, AT1G22010, AXS2, AT3G15830, CYCD7;1, AT5G65925, AT5G25840, AT5G64790, sks12, ADPG1, MYB30, PHB, AT4G14720, EIN3, AT1G25480, AT2G06950,
TRFL9, AT5G03000, AT3G51570, TTN8, OTLD1, TCP17, AT4G29450, MIR405a, RECQSIM, AT4G29640, AT1G72350, LCR62, NET1C, TTL, AT2G42760, TCP5, PRR5, WNK6, CAX3, UGT73B4, AT1G77145, AT5G39560, AT5G37590, AT1G13350, HA1,
AT4G40000, COL5, SPS2, AT1G54095, PRP4, AT3G55840, AT3G60680, RUS5, AT5G15670, AT2G20910, AT5G45850, AT3G29175, AT4G16060, AT3G53960, NAKR1, AT1G26762, ERF8, XPL1, AT3G28420, CLC-C, PSAN, AT4G28170, TPPG, TAS3b, HEB1,
AT2G07711, TUB7, AT1G62420, TUB8, SPDS2, AT5G67130, SURF1, SMB, AT5G35698, AT1G18335, AT4G09920, AT1G56210, AT3G05675, AT1G17410, TCP14, ATBETAFRUCT4, AT3G06220, AMY3, GMI1, AT2G46630, AT1G28135, AT2G15690, AT3G60164, AT4G04296, AT5G49560,
AT1G52415, AT5G18320, AT3G15180, CYP707A1, AT2G06390, AT2G41160, AT2G14630, AT3G59120, LHCA4, AT3G03550, AT3G58795, AT1G56080, AT1G64572, AT1G33750, AT1G16870, AT3G25160, AT5G23930, NAC066, LIF2, AT2G34740, RAP2.10, AT4G05040, AT3G06450, AT3G45180, AT2G05450,
AT1G23040, AT4G08555, AT3G46570, ZF2, AT3G27886, FLS2, AT5G51500, IQD1, AT2G23755, FAS4, AT4G08076, IQD26, COI1, LAC1, AT2G19400, MYB12, bZIP42, AT5G10150, AT2G48090, AT1G52360, AT3G58320, GT13, AT4G11390, AT1G35210, AT1G69250,
AT4G23580, AT5G01260, NAS1, RLP44, CDS1, AT2G42050, OPS, AT2G02400, ATAF2, SESA5, TH7, AT2G15380, UMAMIT11, PMEPCRF, AT2G43260, RR2, NAP, AT1G01980, AT4G38280, CYP71B19, NIA1, AT5G27020, AT1G51560, AT3G22235, RAS1,
BEE2, AT1G69890, PMAT1, ARP, IDD11, AT5G59210, AT5G13250, TBP1, HIPL2, AT1G11590, AT3G12460, AT3G63230, AT1G43330, AT3G19184, AT1G16515, CCoAOMT1, SERAT2;1, IQD18, MYB45, AT1G70570, PKR2, AT1G51645, AT5G41980, PRB1, AT5G26290,
AT5G59940, AT3G12390, JAR1, AT4G26600, AT1G72430, AT5G37445, AT1G61370, chx28, AT1G05220, NIG, NAC105, YUC1, OSM34, AT4G27850, MIR848, EXLB1, AT4G12240, NRT1:2, AT2G13460, AT2G47485, AT2G28940, AT4G07458, AT5G66860, AT3G49420, AT3G62860,
AT1G23980, AT4G08970, SOB5, AT2G35310, TTA2, p24beta2, AT5G33050, PERK2, XSP1, ARPC1B, AT1G48820, AT5G66740, CAF1, NAC090, AT4G01290, AT1G12720, AT3G02430, AT1G43502, AT3G29431, AT3G46375, TAF11b, AT1G67510, RDR2, CYP81D11, AT1G64620,
CXE18, AT3G57540, DOGT1, AT1G69680, AT3G08520, AT4G09130, AT1G51480, AT5G46595, AT2G07505, F3H, AT4G35720, BETAG4, AT2G39445, AT5G17073, AT5G23950, VHA-A3, AT5G37540, AT3G02065, AER, SRO1, AGL33, AT3G48400, APX1, AT1G67450, AT3G25725,
AT3G53580, PHOS34, PLDALPHA3, AT4G00070, AGP10, ATCSLA15, TRS120, AT1G26390, AT3G54400, AT3G62529, 4CL3, AT1G16510, ATL9, AT1G43820, AT4G26095, AT2G43500, AT1G21680, AT4G22230, AT3G42150, emb1138, AT4G34220, AT1G06500, AT3G45690, AT3G11800, URE,
AT4G18220, AT3G53402, AT1G09660, AT1G31990, AT5G54910, AT2G34510, AT2G16670, MAPKKK17, AT3G03400, ISU1, EX1, CYP81F2, AT5G51770, MIR852, MKK9, AT4G24130, GLOX1, SCPL34, AT4G12915, ADR1-L3, AT4G29440, JKD, EXO70H1, UCP5, AT5G07020,
AT1G65720, AT5G14080, AT2G21905, ATG3, AT2G13080, PFK5, AT5G49840, AT5G07610, RAD9, AT5G45630, AT1G09421, DIP2, RPI2, TBL9, CIPK13, NPR3, AT3G53600, TRFL8, AT5G45690, AT1G79470, AT2G16955, AT5G66607, AT3G28330, 4CL5, AT3G17152,
NAC2, SRF5, KCS8, AT3G59330, DRM1, GLYI4, HAE, TOC132, AT4G22800, EDA10, AT1G35400, AT1G71450, 4CL1, AT4G26480, AT1G23074, SKS6, AT3G33103, AT4G16140, PHT1;7, AT3G20800, MYB78, AT1G30160, AT2G03380, EMB2763, ELF9,
AT5G26345, AT4G11540, AT2G02440, AT1G68670, AT5G41550, AT1G04970, AT5G66053, AT3G17830, AT3G02242, AT2G21000, AT3G16300, PDR2, SMO1-2, HAI3, AT4G31790, AT4G35130, AT5G53850, PDLP3, CNGC16, RAX2, AT3G42794, AT5G05750, AT3G12880, AT1G69030, MEE62,
CCT2, SWEET3, AT2G39790, PIRL8, AT3G51890, AT1G77280, AT1G27420, NAC048, AT3G03680, TGA1, AT1G26130, AT2G18340, AT1G21510, AT5G24155, UMAMIT15, AT4G38810, AT4G34750, AT1G29120, AT4G03600, AT5G58900, AT2G27180, ATSRL1, FMO, CKX7, AT2G33160,
PGA4, AT2G14000, AT1G67105, BOP1, RECQ4A, EICBP.B, HINT 2, AT1G44045, RCA, AT1G53025, AT3G42792, AT5G27800, AT2G47010, AT1G21000, AT5G35336, AT5G67220, AT3G14205, PMEI5, AT2G29210, AT1G63240, AT3G22490, AT2G32350, AT3G13310, AT1G04360, RDR1,
AT3G29779, NAC045, PAB3, AT2G35810, GAMMA CAL1, AT4G26542, FAP1, AT5G28280, AT3G25130, KNAT3, HA4, MUR1, RGP5, AT4G29200, AT3G44705, AT2G18180, AT3G63095, NIT1, AT3G07340, AT4G26130, AT2G36940, ABCB12, AT5G18310, ATCRT1, BTI1,
WAVH1, AT1G02190, ADF5, AT3G29153, FAD3, MYB70, AT1G23390, AT5G24350, AT4G22530, AT1G52590, MYB119, AT1G75870, AT2G29770, AT2G26340, DJ1F, AT1G02670, AT3G60790, AT4G02450, AT5G38200, AT4G26385, ASB1, AAE5, AT5G13260, AT5G66780, AT5G20670,
AT5G25490, AT2G44800, AT1G02550, ATK1, FBH4, AT5G35070, AT4G39140, GPAT5, AT2G43220, AT3G11110, ATK4, scpl25, RALFL32, AT1G75590, WAG1, AT3G19240, AT3G51980, ACA2, AT5G03660, AT4G13180, MAPKKK6, AT2G16890, AT1G67280, 4CL2, AT1G27030,
AOP2, AT1G30580, AT1G05575, GLR2.7, PTF1, AT3G08570, AT1G61710, AT5G44255, AT5G10040, HB-7, AT3G20820, AT1G35320, AT5G65100, CHX21, WAKL2, ABCG34, AT4G15120, AT1G68140, AT1G23205, AT4G20250, AT2G23067, AT2G39725, SSP5, NAC046, DEP,
MEE18, ECIP1, AT1G19030, AT3G43980, SKIP5, AT1G25550, BG1, HAT14, ASIL2, EMB2423, AGP21, AT1G54920, RAB6A, ARGAH1, AT1G25390, NAKR3, AT4G39880, RANBP1, UNE11, AT1G73570, AT4G27660, AT3G18060, AT5G46890, PEX12, PCNA1,
PHO1;H1, NST1, YUC11, DIC2, AT5G53330, EBF1, AT5G56975, AT1G31760, IDD12, PGSIP3, AT1G01250, NINJA, AT4G37240, AT2G03000, AT2G26850, AT1G55390, AT1G56220, LHB1B1, AT1G62450, NAC075, EXO70F1, BBD1, RDM1, AT5G10980, NPSN13,
AT3G59850, BGLU33, NAS2, AT1G60130, NIG1, NRS/ER, AT2G47640, AT3G13525, AT1G77640, CHIA, CBSX5, AT4G14280, AT5G43211, AGD1, PYK10, ATS9, AtPOT1b, AT3G53400, AT1G14780, AT5G51390, AT1G21475, AT5G02550, AT5G38290, AT3G61260, YLS5,
AT3G22560, AT5G35100, NAC012, AT1G52000, AT4G18000, AT2G40815, AT1G73850, AT5G13830, DHAR2, AT3G05155, AT3G16120, AT5G50175, ST2A, FAD6, AT4G11350, SNOR95, AT4G14900, CYP702A3, WRKY51, RLP12, NCED2, IWS1, GSL09, APG5, scpl28,
AT1G34040, ANK, AT3G21340, RDUF1, AT1G65385, NIMIN1, AT2G44030, AT3G28160, AT4G02090, AT4G30020, AT1G72070, AT4G39756, NRT2.2, PYL6, AT2G33260, AT5G22090, AT3G29739, AT5G56960, AT1G02540, PIL5, AT5G34849, AT5G02450, AT1G35380, AT1G48560, AT1G09483,
AT5G41420, AT2G04047, AT1G20970, AT1G62480, HSP17.6II, AT2G41410, XPB2, AT1G26800, AT3G49190, AT3G56870, AT1G15590, AT5G18200, AT1G09640, AT5G22794, AT4G10925, AT2G29660, NST-K1, AT5G01710, AT2G43610, AT1G14600, AT1G78620, TPS7, AT5G17350, AT1G68568, AT3G01570,
BGLU17, EXO70H8, MLP328, NRPB6A, AT1G49450, AT5G03230, NCED9, AT5G07170, AT2G17060, AT4G33980, AT4G08949, TAF12, AT5G06980, SUE4, AT2G20835, AT1G80530, AT2G38010, AT2G22320, AT3G57970, GTE7, AT1G49610, AT3G07910, CYP81F3, AT1G24110, AT1G53640,
AT1G72090, AT1G70209, CIPK25, NIP4;1, AT3G17940, AT5G24580, LAC5, GLP6, AT5G40670, CDL1, SPL8, AT3G13594, AT4G10480, AT3G43146, ADF9, AT5G05300, AT2G10802, P40, AT1G30240, AT3G57020, AT1G50130, AT4G21260, AT1G69110, ABCA7, AT2G16980,
CCR2, SQP1, PTR4, AT4G10070, AT5G54980, AT5G49180, TGG1, AT5G38570, AT1G26970, AT5G04480, AT1G01400, AT4G11970, ADAP, RAC2, AT3G27360, AT1G73050, AT5G07860, NUDT9, AT5G37980, emb2734, AT3G50690, ATG8B, AT5G58100, AT1G19960, AT1G78230,
AT1G67875, OPCL1, ARI6, AT5G61560, AT4G21926, AT3G61723, ADT5, SUT4, FER, FRL2, AT1G27050, AT5G28235, SHR, MIR842, ST2B, AT4G31620, PDLP4, AT1G44990, AT4G29090, AT1G20720, AT3G21781, TERT, AT3G51238, NPR4, DES-1-LIKE,
AT5G10340, XBAT35, TTL4, AT5G05282, TGA7, PIN7, AT5G41900, CYP71A28, RHD1, MAX2, AT5G66720, AT2G10614, CAF1b, AT3G21910, AT3G29205, AT4G02300, KUP5, CYP704B1, PSY1, MUG3, FHY1, AT4G15260, AT5G61340, AT1G13410, AT5G66770,
AT4G28380, GRP19, SYP122, RPT5B, emb2731, AT4G01865, AT1G78280, RPA2, AT2G26790, AT5G07260, AT1G76600, RLK, AT4G13970, PAP27, MGDC, AT1G58265, AT3G46420, AT4G14600, MYB86, TYRDC, TGG3, UGT76C2, ATHM2, AT3G20640, AT4G16630,
CYP78A9, EPC1, WOX1, AT4G11190, BAP1, AT1G78990, AT3G07210, XF1, PGP1, AT1G64830, AT4G29100, OBE1, MYB121, AT3G24680, AT5G01890, AT2G31985, AT5G46025, AT5G44040, AT5G35777, AT3G43540, AT5G39980, AT3G45620, SDD1, AT3G10720, CCR1,
AT2G17490, AT4G27900, AT2G11170, AT2G25605, AT2G43235, AT1G55410, SRF4, AT1G14430, AT1G29195, AT2G15020, AT3G11825, AT3G30744, AT2G31940, WRKY27, CER1, AT5G51250, AT5G32925, AT4G20040, AT1G02360, AT3G56275, UGT72B3, ARF11, AT3G49370, AT1G56710, NAC089,
AT3G63445, AT3G46960, AT2G41150, AT5G50140, AT2G36930, PUM20, AT1G66110, AT5G05280, KCO2, AT3G47250, ERF104, AT4G32800, AT4G27652, AT5G37460, FBL17, FKD1, AT5G47225, MIPS1, AT5G53270, AT2G40435, AT4G39753, AT5G11840, AT2G37610, AT1G04040, AT5G32404,
AT1G24580, emb2004, AT3G52050, TOZ, AT5G46645, PEL3, AT3G14160, AT5G59990, ABCC5, MCM4, EDA8, NRPA2, AT1G74240, CXE12, AT1G22110, PME2, AT4G20840, AT1G11040, ABCG6, GXMT1, CHX26, ACS7, NMT2, AT1G09750, AT1G67120,
ATK2, CID8, JMJ18, AT5G57655, AT3G05770, AT1G22440, CLC-B, AT1G71970, UGT73B3, RTFL9, AT5G49448, AT3G25610, AT3G21210, AT3G06470, APC4, AT5G13780, PCC1, XTH33, ORP4A, DAZ1, AT4G00905, AT4G05591, AT2G40770, AT2G16760, AT3G12130,
LEA4-5, MIR167a, AT3G12915, AT1G19860, AT1G77855, AT3G17670, RBR1, AT2G38646, AT3G24065, SS2, AT3G62960, AT3G28040, PYL7

Transcription factor: TGA4 (AT5G10030)
